Organism: Canis lupus familiaris
Source: miRDB v6.0
Method: targets predicted by MirTarget, scored from 50 to 100; a score above 80 is most likely real

Predicted targets, score 80 to 90 (39):
- ANO3 (anoctamin 3)
- ARL13B (ADP ribosylation factor like GTPase 13B)
- ARMC1 (armadillo repeat containing 1)
- ATL2 (atlastin GTPase 2)
- ATMIN (ATM interactor)
- ATP11C (ATPase phospholipid transporting 11C)
- AXIN2 (axin 2)
- C2CD5 (C2 calcium dependent domain containing 5)
- CAPS2 (calcyphosine 2)
- CORO2B (coronin 2B)
- CSNK1G2 (casein kinase 1 gamma 2)
- DCUN1D3 (defective in cullin neddylation 1 domain containing 3)
- EIF4B (eukaryotic translation initiation factor 4B)
- FAM217B (family with sequence similarity 217 member B)
- FBXW7 (F-box and WD repeat domain containing 7)
- FLOT2 (flotillin 2)
- GABRG2 (gamma-aminobutyric acid type A receptor subunit gamma2)
- GGA3 (golgi associated, gamma adaptin ear containing, ARF binding protein 3)
- HERC2 (HECT and RLD domain containing E3 ubiquitin protein ligase 2)
- HIGD1A (HIG1 hypoxia inducible domain family member 1A)
- LDHA (lactate dehydrogenase A)
- MYH9 (myosin heavy chain 9)
- NUDCD2 (NudC domain containing 2)
- PACSIN1 (protein kinase C and casein kinase substrate in neurons 1)
- PAQR5 (progestin and adipoQ receptor family member 5)
- PHYHIPL (phytanoyl-CoA 2-hydroxylase interacting protein like)
- PPP6C (protein phosphatase 6 catalytic subunit)
- PRKAR1B (protein kinase cAMP-dependent type I regulatory subunit beta)
- PRND (prion like protein doppel)
- RAB1B (RAB1B, member RAS oncogene family)
- RASSF8 (Ras association domain family member 8)
- SH3BP4 (SH3 domain binding protein 4)
- SLC25A21 (solute carrier family 25 member 21)
- SUN2 (Sad1 and UNC84 domain containing 2)
- TACC1 (transforming acidic coiled-coil containing protein 1)
- TJP1 (tight junction protein 1)
- TMEM260 (transmembrane protein 260)
- UBE2A (ubiquitin conjugating enzyme E2 A)
- ZDHHC16 (zinc finger DHHC-type palmitoyltransferase 16)

Predicted targets, score 90 to 100 (17):
LYSMD4, TDG, JAKMIP2, SPATS2L, PLEKHA1, KIF21A, TWF1, RNF38, COQ3, SLC45A4, BTRC, GPC6, MAPK8, CEP44, FGF10, PPP4R3B, MED26

Transcript models since retired from RefSeq, score 80 or more (137):
- XM_003433555
- XM_003435186
- XM_005616752
- XM_005616755
- XM_005617371
- XM_005617372
- XM_005617587
- XM_005618049
- XM_005618050
- XM_005618051
- XM_005618052
- XM_005618053
- XM_005618057
- XM_005618058
- XM_005618202
- XM_005618203
- XM_005618299
- XM_005618898
- XM_005618899
- XM_005620032
- XM_005620033
- XM_005620034
- XM_005621307
- XM_005621308
- XM_005621454
- XM_005621930
- XM_005623066
- XM_005623067
- XM_005623332
- XM_005623333
- XM_005623334
- XM_005623335
- XM_005624269
- XM_005624270
- XM_005625638
- XM_005625857
- XM_005626115
- XM_005626524
- XM_005626810
- XM_005626811
- XM_005626812
- XM_005626815
- XM_005626816
- XM_005629339
- XM_005632736
- XM_005635639
- XM_005635640
- XM_005635642
- XM_005635783
- XM_005635784
- XM_005636171
- XM_005636806
- XM_005639340
- XM_005639342
- XM_005639343
- XM_005640506
- XM_005640507
- XM_005641885
- XM_014106662
- XM_014107537
- XM_014107538
- XM_014107539
- XM_014107540
- XM_014108305
- XM_014108525
- XM_014108542
- XM_014108543
- XM_014108544
- XM_014108545
- XM_014108546
- XM_014108555
- XM_014108899
- XM_014108914
- XM_014108915
- XM_014108916
- XM_014108917
- XM_014108918
- XM_014110126
- XM_014110127
- XM_014111046
- XM_014112132
- XM_014112134
- XM_014112144
- XM_014112147
- XM_014112149
- XM_014112153
- XM_014112155
- XM_014112260
- XM_014112283
- XM_014112337
- XM_014112384
- XM_014112820
- XM_014112821
- XM_014112822
- XM_014112823
- XM_014113242
- XM_014115017
- XM_014115679
- XM_014115688
- XM_014115851
- XM_014116140
- XM_014116492
- XM_014116616
- XM_014116793
- XM_014117234
- XM_014117235
- XM_014117236
- XM_014117237
- XM_014117238
- XM_014117240
- XM_014117260
- XM_014117715
- XM_014117861
- XM_014118510
- XM_014119512
- XM_014119702
- XM_014119796
- XM_014120778
- XM_014122223
- XM_014122293
- XM_531833
- XM_532322
- XM_534280
- XM_534555
- XM_534592
- XM_534599
- XM_539054
- XM_542901
- XM_546000
- XM_546056
- XM_843366
- XM_844953
- XM_845018
- XM_845041
- XM_845243
- XM_857278
- XM_863433

microRNA: cfa-miR-103
